# phosphoribosylaminoimidazole carboxylase activity

Organism: Caenorhabditis elegans
Source: Gene Ontology annotations
Aspect: molecular function
Evidence codes: IEA electronic annotation

Catalysis of the reaction: 5-amino-1-(5-phospho-D-ribosyl)imidazole-4-carboxylate + 2 H+ = 5-amino-1-(5-phospho-D-ribosyl)imidazole + CO2.

Genes annotated directly (1):
- paic-1 (Phosphoribosylaminoimidazole-succinocarboxamide synthase): enables, IEA

Identifier: GO:0004638
Parent terms: is a carboxy-lyase activity
